Organism: Macaca mulatta
Source: Gene Ontology annotations
Aspect: cellular component
Evidence codes: IBA biological aspect of ancestor; IEA electronic annotation

Genes annotated directly (2):
- CSF1 (colony stimulating factor 1): part of, IEA
- CSF1R (colony stimulating factor 1 receptor): part of, IBA; IEA

GO term: CSF1-CSF1R complex
A protein complex consisting of a macrophage colony-stimulating factor (CSF1, also called M-CSF) dimer bound to a dimerized receptor (CSF1R, also called FMS). Receptor dimerization requires the presence of the ligand.
Identifier: GO:1990682
Synonyms: CSF1:C-FMS complex; M-CSF:FMS complex; macrophage colony-stimulating factor:receptor complex
Parent terms: is a protein-containing complex
